IMPDH2
Homo sapiens, miEAA, NPInter mature

microRNAs (23):
hsa-miR-18b-5p, hsa-miR-1306-3p, hsa-miR-6835-3p, hsa-miR-33b-3p, hsa-miR-30b-3p, hsa-miR-324-3p, hsa-miR-154-3p, hsa-miR-6866-3p, hsa-miR-204-3p, hsa-miR-615-3p, hsa-miR-23a-3p, hsa-miR-23b-3p, hsa-miR-188-3p, hsa-miR-216a-3p, hsa-miR-412-3p, hsa-miR-1224-3p, hsa-miR-211-3p, hsa-miR-378a-5p, hsa-miR-199a-5p, hsa-miR-199b-5p, hsa-miR-491-3p, hsa-miR-18a-3p, hsa-miR-4735-5p
